Disease: Apnea
Species: Homo sapiens
Database: Rat Genome Database disease ontology annotations
Description: A transient absence of spontaneous respiration.
Identifier: DOID:9004992
Synonyms: Apneas
Parent terms: is a Respiratory Signs and Symptoms; is a Respiration Disorders
Child terms with annotated genes: sleep apnea (193); congenital myasthenic syndrome 6 (1); Butyrylcholinesterase Deficiency (2)
Evidence codes: EXP inferred from experiment; IAGP association of genotype and phenotype; ISO sequence orthology

Genes annotated directly (30):
- DOT1L (DOT1 like histone lysine methyltransferase): IAGP from ClinVar PMID:37827158
- FGD1 (FYVE, RhoGEF and PH domain containing 1): IAGP from ClinVar PMID:11093277
- STXBP1 (syntaxin binding protein 1): IAGP from ClinVar PMID:18414213
- FOXG1 (forkhead box G1): IAGP from ClinVar PMID:19564653
- PHOX2B (paired like homeobox 2B): IAGP from ClinVar PMID:25741868
- DYNC2I1 (dynein 2 intermediate chain 1): IAGP from ClinVar PMID:25741868
- KCNQ2 (potassium voltage-gated channel subfamily Q member 2): IAGP from ClinVar PMID:25741868
- ADNP (activity dependent neuroprotector homeobox): IAGP from ClinVar PMID:24531329
- NOTCH1 (notch receptor 1): IAGP from ClinVar PMID:25741868
- POGZ (pogo transposable element derived with ZNF domain): IAGP from ClinVar PMID:25741868
- ARID1B (AT-rich interaction domain 1B): IAGP from ClinVar PMID:25741868
- F11 (coagulation factor XI): IAGP from ClinVar PMID:15026311
- AGO2 (argonaute RISC catalytic component 2): IAGP from ClinVar PMID:25741868
- ARX (aristaless related homeobox): IAGP from ClinVar PMID:25741868
- ABCC9 (ATP binding cassette subfamily C member 9): IAGP from ClinVar PMID:22608503
- GLDC (glycine decarboxylase): IAGP from ClinVar PMID:28492532
- SCN2A (sodium voltage-gated channel alpha subunit 2): IAGP from ClinVar PMID:23708187; IAGP from ClinVar PMID:25741868; IAGP from ClinVar PMID:28492532
- HDAC4 (histone deacetylase 4): IAGP from ClinVar PMID:10958686
- HTR1A (5-hydroxytryptamine receptor 1A): EXP from CTD PMID:10640309
- SLC6A5 (solute carrier family 6 member 5): EXP from CTD PMID:25480793
- TRAF7 (TNF receptor associated factor 7): IAGP from ClinVar PMID:25741868
- TPH2 (tryptophan hydroxylase 2): ISO PMID:34228894
- BCHE (butyrylcholinesterase): EXP from CTD PMID:1058931
- TRPA1 (transient receptor potential cation channel subfamily A member 1): treatment, ISO PMID:23384628
- ALG8 (ALG8 alpha-1,3-glucosyltransferase): IAGP from ClinVar PMID:23806237
- ATP1A3 (ATPase Na+/K+ transporting subunit alpha 3): IAGP from ClinVar PMID:25741868
- PURA (purine rich element binding protein A): IAGP from ClinVar PMID:25439098; IAGP from ClinVar PMID:25741868
- TRPV1 (transient receptor potential cation channel subfamily V member 1): treatment, ISO PMID:23384628
- SPTAN1 (spectrin alpha, non-erythrocytic 1): IAGP from ClinVar PMID:28492532
- F7 (coagulation factor VII): IAGP from ClinVar PMID:25741868

Genes annotated directly: IAGP from ClinVar (8):
AFG3L2, BCOR, CHAMP1, HDAC8, RAD54L2, SMARCC2, SON, USP7

Further genes annotated to more specific terms (187):
ABCB1, ACE, ACTB, ADAR, ADIPOQ, ADORA1, ADRB1, AFF3, AFG2B, AGTPBP1, ALMS1, ALX4, ANK3, ANKRD11, APOE, APP, ARHGEF9, ARID1A, ARMC9, ARV1, ASXL2, ATN1, BAZ2B, BDNF, BICD2,
BMP7, BRSK2, CACNA1A, CAMK2B, CAMK2D, CASK, CCL2, CCL5, CHAT, CHD2, CHD4, CHD7, CHD8, COL2A1, COL4A1, COL6A1, COX20, CPLANE1, CREBBP, CRP, CSNK2A1, CTCF, CTSK, CTSS, CXCL6,
CYBA, CYSLTR1, CYSLTR2, DDC, DDX3X, DENND5B, EDN1, EDN3, EDNRA, EHMT1, EIF2S3, EIF5A, ELN, FGFR3, FLVCR1, GATA4, GC, GCH1, GDNF, GHRH, GHRL, GHSR, GLI2, GNAS, GNPTAB,
HBB, HCRT, HECW2, HGSNAT, HMOX1, HP, HTR2C, ICAM1, IDS, IL10, IL18, IL1B, IL33, IL33R, IL6, IL6R, INO80, INS, ITPR1, KCNA1, KDM5B, KIF5B, KIF7, KMT2A, KMT2C,
LAS1L, LBX1, LEP, LEPR, LINS1, LTC4S, MAGEL2, MAPT, MECP2, MEGF10, METTL23, MMP9, MT-ND5, MTOR, MUC1, MYO1H, NALCN, NAV3, NEXMIF, NGF, NOS2, NOS3, NOTCH2, NPC1, NR3C1,
NRG1, NRP2, NSD1, NTRK1, PHIP, PIK3CA, PLA2G7, POC1A, PRR12, PTCH1, PTGS2, PTX3, PUF60, QRICH1, RELA, RET, RTN4IP1, S100B, SATB2, SCN5A, SDHD, SELENON, SERPINE1, SFTPB, SHANK3,
SLC12A2, SLC17A5, SLC2A10, SLC30A9, SLC35A2, SLC6A4, SLC9A3, SPOP, STAT1, STX1B, SURF1, TAC1, TACR1, TARDBP, TBCD, TBP, TBX1, TLX3, TMEM208, TNF, TNFRSF1A, TRAPPC4, TSC2, TTN, TUBB2A,
TUBB4A, UGP2, UNC80, VARS2, VDR, WDR20, WDR26, WDR44, WNK3, YPEL3, ZBTB18, ZFX
